myopic
Homo sapiens, Harmonizome dataset GeneRIF Biological Term Annotations

Set type: biological term
Association: gene-biological term associations from literature-supported statements describing functions of genes
Measurement: association by literature curation

Genes (16):
VEGFA, CFH, PTPRR, MYP11, ZEB2, RPGR, SERPINF1, MYP3, PPFIA2, FGF10, CACNA1F, BLTP3B, HTRA1, ARMS2, CFI, BMP2K
